Organism: Homo sapiens
Source: KEA3, PhosphoNetworks.rawKSI library
Content: substrates found on protein microarrays (PhosphoNetworks)

Substrates (111):
- SRA1 (steroid receptor RNA activator 1)
- CSRP1 (cysteine and glycine rich protein 1)
- EXOSC5 (exosome component 5)
- PCBP2 (poly(rC) binding protein 2)
- SCP2 (sterol carrier protein 2)
- RBM17 (RNA binding motif protein 17)
- ZYX (zyxin)
- ACAP2 (ArfGAP with coiled-coil, ankyrin repeat and PH domains 2)
- NECAB1 (N-terminal EF-hand calcium binding protein 1)
- TRIM26 (tripartite motif containing 26)
- SMARCC2 (SWI/SNF related BAF chromatin remodeling complex subunit C2)
- HCLS1 (hematopoietic cell-specific Lyn substrate 1)
- RPA1 (replication protein A1)
- PSMC3 (proteasome 26S subunit, ATPase 3)
- ZCCHC8 (zinc finger CCHC-type containing 8)
- ARAP1 (ArfGAP with RhoGAP domain, ankyrin repeat and PH domain 1)
- TFPT (TCF3 fusion partner)
- PPP1R13L (protein phosphatase 1 regulatory subunit 13 like)
- R3HDM2 (R3H domain containing 2)
- KHDRBS2 (KH RNA binding domain containing, signal transduction associated 2)
- ZMYM3 (zinc finger MYM-type containing 3)
- LZTFL1 (leucine zipper transcription factor like 1)
- EXOSC3 (exosome component 3)
- FOXN3 (forkhead box N3)
- NAA16 (N-alpha-acetyltransferase 16, NatA auxiliary subunit)
- FIP1L1 (factor interacting with PAPOLA and CPSF1)
- PRKCD (protein kinase C delta)
- ANXA2 (annexin A2)
- RAB5B (RAB5B, member RAS oncogene family)
- AKT3 (AKT serine/threonine kinase 3)
- PHAX (phosphorylated adaptor for RNA export)
- KCNIP2 (potassium voltage-gated channel interacting protein 2)
- EIF4A3 (eukaryotic translation initiation factor 4A3)
- CRK (CRK proto-oncogene, adaptor protein)
- CSRP3 (cysteine and glycine rich protein 3)
- XRCC4 (X-ray repair cross complementing 4)
- IRF3 (interferon regulatory factor 3)
- LRRFIP1 (LRR binding FLII interacting protein 1)
- UBXN1 (UBX domain protein 1)
- HK1 (hexokinase 1)
- CSDE1 (cold shock domain containing E1)
- SRXN1 (sulfiredoxin 1)
- MIS18BP1 (MIS18 binding protein 1)
- SRRM3 (serine/arginine repetitive matrix 3)
- RXRG (retinoid X receptor gamma)
- SNUPN (snurportin 1)
- CHGB (chromogranin B)
- NUDC (nuclear distribution C, dynein complex regulator)
- TERF2IP (TERF2 interacting protein)
- CIAO1 (cytosolic iron-sulfur assembly component 1)
- SSX2 (SSX family member 2)
- UBB (ubiquitin B)
- PPIE (peptidylprolyl isomerase E)
- PLG (plasminogen)
- ZHX1 (zinc fingers and homeoboxes 1)
- GCLC (glutamate-cysteine ligase catalytic subunit)
- EIF4A2 (eukaryotic translation initiation factor 4A2)
- HNRNPK (heterogeneous nuclear ribonucleoprotein K)
- GPBP1L1 (GC-rich promoter binding protein 1 like 1)
- DUT (deoxyuridine triphosphatase)
- MRPL10 (mitochondrial ribosomal protein L10)
- IL17B (interleukin 17B)
- KHDC4 (KH domain containing 4, pre-mRNA splicing factor)
- BFAR (bifunctional apoptosis regulator)
- GSN (gelsolin)
- LIG1 (DNA ligase 1)
- FGR (FGR proto-oncogene, Src family tyrosine kinase)
- TCEAL6 (transcription elongation factor A like 6)
- ASAP3 (ArfGAP with SH3 domain, ankyrin repeat and PH domain 3)
- DNAJB2 (DnaJ heat shock protein family (Hsp40) member B2)
- CHEK2 (checkpoint kinase 2)
- SPAG7 (sperm associated antigen 7)
- TBX20 (T-box transcription factor 20)
- UTP18 (UTP18 small subunit processome component)
- AK2 (adenylate kinase 2)
- ODC1 (ornithine decarboxylase 1)
- CRIP2 (cysteine rich protein 2)
- MEIS2 (Meis homeobox 2)
- GDI2 (GDP dissociation inhibitor 2)
- ANKS1A (ankyrin repeat and sterile alpha motif domain containing 1A)
- UBE2K (ubiquitin conjugating enzyme E2 K)
- PRKACB (protein kinase cAMP-activated catalytic subunit beta)
- NCBP2 (nuclear cap binding protein subunit 2)
- STUB1 (STIP1 homology and U-box containing protein 1)
- STIP1 (stress induced phosphoprotein 1)
- XPA (XPA, DNA damage recognition and repair factor)
- PDLIM5 (PDZ and LIM domain 5)
- SRSF4 (serine and arginine rich splicing factor 4)
- ZC3H7A (zinc finger CCCH-type containing 7A)
- GRHPR (glyoxylate and hydroxypyruvate reductase)
- PRKAR1A (protein kinase cAMP-dependent type I regulatory subunit alpha)
- MAPK7 (mitogen-activated protein kinase 7)
- RUVBL2 (RuvB like AAA ATPase 2)
- POLR1C (RNA polymerase I and III subunit C)
- MPP1 (MAGUK p55 scaffold protein 1)
- LAS1L (LAS1 like ribosome biogenesis factor)
- TDP2 (tyrosyl-DNA phosphodiesterase 2)
- HAGH (hydroxyacylglutathione hydrolase)
- RPS6KA2 (ribosomal protein S6 kinase A2)
- NUP133 (nucleoporin 133)
- SP100 (SP100 nuclear body protein)
- TRIM24 (tripartite motif containing 24)
- POP7 (POP7 ribonuclease P/MRP subunit)
- EIF4H (eukaryotic translation initiation factor 4H)
- PRDX1 (peroxiredoxin 1)
- ATF6 (activating transcription factor 6)
- MTA1 (metastasis associated 1)
- MAGEB6 (MAGE family member B6)
- SAFB2 (scaffold attachment factor B2)
- GATA3 (GATA binding protein 3)
- EIF4B (eukaryotic translation initiation factor 4B)

Kinase: EPHB3 (EPH receptor B3)
